# SNAPC2 (small nuclear RNA activating complex polypeptide 2)

Organism: Homo sapiens
Source: ChEA3 tissue library, breast
Content: genes co-expressed with the factor in samples of this tissue

Co-expressed genes (300):
ARHGDIA, WDR18, DOHH, FAM174C, MVB12A, SIRT6, CUEDC2, TSSC4, RNH1, NELFB, ADPRS, NAA80, FPGS, CPTP, HSPBP1, IFRD2, THOP1, GTF2F1, RAB34, CCDC85B, ECSIT, ATAD3A, GSK3A, SH3GL1, EIF6,
ZNF787, DRAP1, CD320, GALE, PGLS, GAMT, SGTA, CCDC124, SLC66A1, CCDC71, TSPO, SPATC1L, CCDC106, ARMC6, HCFC1R1, TSPAN4, AIP, MRPL55, ZNF524, ARL6IP4, MRPL12, MAP2K2, TPRA1, SLC52A2, SSNA1,
STK32C, C11orf68, PRPF31, BABAM1, SLC25A22, POLD2, CYB561D2, FARSA, SF3A2, ZNF205, TMED1, RUVBL2, STX10, PFN1, PIN1, NOC2L, NAT14, LONP1, LGALS1, COPE, JOSD2, ERI3, TSR3, PAFAH1B3, RPS6KA4,
MANBAL, ZFPL1, R3HCC1, ZBTB45, CLPP, ABHD8, SLC33A2, UBE2M, PRXL2B, EXOSC5, SSBP4, DAPK3, SCAF1, MRPL4, XAB2, MYDGF, AURKAIP1, IRF2BP1, METTL26, CAPG, NR1H2, SYDE1, ZNF653, CUTA, GPS1,
ZNF593, AC002398.9, LYPLA2, MAP1S, RAVER1, MRPL23, MTX1, BCAT2, MAD2L2, KPTN, SH3BP5L, BSG, ARHGEF18, PPP5C, MCRIP1, DVL1, DHPS, VARS1, SNAP47, AGTRAP, UBTD1, FKBP8, UBXN6, AP2A1, PMVK,
RIC8A, PMM1, RBM42, NOSIP, PCBP4, MAD1L1, NCLN, PSMD13, ADISSP, BCL2L12, G6PC3, TECR, PRKCSH, NDUFB7, NAGS, MZT2B, MRPL54, CPNE1, MYPOP, SDF4, CTXN1, DCAF15, SNRPB, ITPA, ZNF672,
AKT1S1, PTDSS2, NOC4L, NT5C, SHISA4, PEX14, HACL2, SMIM29, VKORC1, SHARPIN, YDJC, EIF5A, PEF1, BYSL, DAXX, SHKBP1, ALKBH7, CD151, TBL3, TBCB, MLST8, SLC39A13, FZR1, SCAND1, BAG6,
CDC34, PPP1R14B, B4GALT2, ANTKMT, IDH3B, POLD1, ZNF865, COPS7A, NFKBIL1, WDR46, RRP9, SLC75A1, HRAS, ENKD1, CAPNS1, MBD3, DNTTIP1, ACD, ACOT7, POLRMT, FIZ1, ZNF628, PUSL1, BCKDK, PHC2,
KLC2, DGCR6L, TMEM147, FN3KRP, PDLIM7, YIF1A, CAVIN3, AKR7A2, KCTD17, HOMER3, GCAT, UBL7, NTHL1, NUDT18, TMEM256-PLSCR3, DCTN3, TOMM34, BAP1, WDR24, COPRS, PTMS, FASTKD4, THOC6, RAD23A, CHCHD6,
MRPL34, SLC39A3, PPP2R1A, SNRPA, ATP13A2, RAB11B, MPG, SLC4A2, RPUSD1, STUB1, CNTROB, ZNF581, MRPS26, STRN4, ASPHD1, MRM1, KEAP1, LRFN4, CTB-50L17.10, MED25, DTYMK, RNF167, SCAMP3, TEAD4, PIK3R2,
MGAT4B, CTU2, SLC16A3, FBXW5, MED16, UQCRC1, DHX30, MLF2, KATNB1, BAX, CCDC86, TAF6L, MOSPD3, BRMS1, HPCAL1, PRADC1, MIF, TOMM40, PFDN6, GET3, TRAF2, B3GAT3, EMC6, MRPS2, FAAP100,
INAFM1, C1orf122, FASTK, HDHD5, RFNG, CCHCR1, TAF6, ZNF668, HGS, OXLD1, ERAL1, CHMP6, TP53I13, TUBG1, ERCC2, XKR8, RTL8C, HPS6, GSS, TICAM1, PIH1D1, TTLL12, NAXE, HSF1, EIF3I
